Transcription factor: HOXA2 (homeobox A2)
Species: Homo sapiens
Database: ChEA3 tissue library, muscle
Content: genes co-expressed with the factor in samples of this tissue

Co-expressed genes (300):
PLEKHO2, STAT2, NR2F1, CHN1, FOXF2, LAYN, RP11-100G15.7, FOXQ1, CAMK2N1, CCBE1, ADM, NKX6-1, MRGPRF, GREM1, ADAMTS8, TWSG1, RARG, PLPP3, QSOX1, CTSO, TWIST2, PGM5P4, LRRN4CL, ADAM33, PRSS12,
RECK, C1R, SOCS1, NUMBL, RP5-1024G6.9, MDGA1, FGFR1, OSR2, HOXB3, PPM1M, PTGFR, CDC25B, CLDN23, TBC1D2B, GRK5, TCF21, GPNMB, LTBP4, SPON2, CTSK, GNL1, SAV1, TWIST1, ELANE, C14orf132,
ZFP36L2, NTN1, TIMP2, MMP2, C1S, BDKRB2, NFATC4, CAPG, FOXF1, PODN, MXRA8, RP11-579D7.8, STAT6, MTMR11, SMARCD2, HEXB, HS1BP3, TMEM198B, SMIM43, PRDM8, SCPEP1, GCNT1, RBPJ, ROM1, CNP,
HOXB4, MROH6, IGFBP4, EVC, MYO1D, LLNLR-271C9.1, NPM2, PLD2, ATP6V0CP3, GDF10, PDCD4, PIANP, B3GNT9, LY6E, PXK, MAP3K12, ANKRD53, F2RL2, SERPING1, TSPAN5, PTDSS1, MOXD1, LPAR1, SHFL, DZIP1,
VAMP4, SSH3, CTSA, CACNB3, ST6GALNAC6, CYBRD1, CD109, ANGPTL2, NBL1, TMEM35A, NLGN2, PGRMC1, FAM86GP, USP44, LAMP1, SNAI2, KANK2, RETREG2, CRTAP, ERMAP, PRRT1, HSD17B11, HLA-A, ADGRD1, BTN3A3,
GAL3ST4, GRIA1, TMEM47, APPL2, PCDHGC3, LTBR, CAPN5, OSBPL5, CALHM2, VSIR, EPHB6, CLIP3, SNX33, RAB3IL1, CREBL2, PCDHB7, C1RL, ABR, TMEM119, PCOLCE, TMTC1, SOWAHD, HOXB5, KCTD3, TNFRSF1A,
CNOT12, EHBP1, OLFML1, RSPO1, SGSH, LZTS2, ISL2, TXLNA, FAM180A, SLC45A1, GUCY1B1, CLIC6, NPR2, CYTH3, EML3, NIPAL2, ATP8B2, GLYATL2, SECTM1, ZDHHC1, SMPDL3A, GSTM5, CD81, NCAM2, CARHSP1,
CSF1, CD248, AC234582.1, PCSK2, KCNJ5-AS1, STIM2, JDP2, BASP1, G6PD, GAS1, CD63, TMEM123, ITIH5, RP11-18O15.1, GNS, DENND2A, RALGPS2, MXD4, RARRES1, CDIPT, SLC9A9, MFAP4, WASHC2A, SOD3, ZNF815P,
MAPK3, FGF17, PRELP, ARHGEF25, BMP4, WNT5A, GJD3, CHD3, TRBV5-8, ANKDD1A, IL10RB, ANKRD13A, LRP11, CES1, MME, AKR1C1, NFE2L2, NADK, LRP10, MAP3K5, EVC2, ABCC1, UNC93B1, RP11-157J24.1, CBLN3,
OLFML3, C10orf105, SCARB2, UBE2L6, PIK3IP1, EVA1B, GRN, PCED1A, DPYD, TRBV7-9, STS, CHI3L2, STPG3, SEMA3B, OGFR, C17orf58, HR, RASL11A, FIBCD1, VAT1, MAPK7, TRADD, TRIP6, IFI16, LRIG3,
CYP2U1, APH1B, TSPAN4, TRAM1L1, LGALS3, GLIS1, NIPAL3, IRF9, MAN2B1, SREBF1, TSHZ3, CLMP, SLC2A10, GRIK4, XPC, ENKD1, SHISA5, NAGLU, PTPRA, HPS1, RAB13, HOXA3, PRNP, IGSF10, TOP1MT,
RP11-345F18.1, GPSM1, ESPNL, GJC2, MAN2B2, FBLN1, LSAMP, FNDC11, DSEL, VGLL3, GNPDA1, CCDC74B, XG, NMBR, DIPK1A, CXCL12, GTF2IP4, ZBTB2, NBPF3, UNC119B, PCDHGA12, TNS3, RHBDF1, ABHD5, RAB29
